PDE4D (Homo sapiens): relations recorded in curated interaction databases

PDE4D interacts with ABCF3 (BioGRID) [PMID 33961781]; ABL1 (BIND/BioGRID) [PMID 10571082]; AKAP12 (IntAct/BioGRID) [PMID 16642035]; AKAP5 (IntAct) [PMID 20664520]; AKAP6 (BioGRID/HPRD) [PMID 11296225]; APP (BioGRID) [PMID 21832049]; ARRB1 (BIND/BioGRID) [PMID 14500724, 19372219]; ARRB2 (BIND/IntAct/DIP/BioGRID) [PMID 14500724, 17620599, 19955404, 20664520]; ATOH1 (BioGRID) [PMID 27542412]; BIN1 (BioGRID) [PMID 22863883]; CDK2 (BioGRID) [PMID 21319273]; CFAP418 (IntAct) [PMID 36233334]; CLPB (BioGRID) [PMID 33961781]; COIL (IntAct/BioGRID) [PMID 25416956, 32296183]; CSNK1A1 (BioGRID) [PMID 20647544]; CUL1 (BioGRID) [PMID 33549845]; DUSP13A (BioGRID) [PMID 27432908]; DUSP13B (BioGRID) [PMID 27432908]; FBXO2 (BioGRID) [PMID 33549845]; FBXO7 (BioGRID) [PMID 27503909]; FKBP1A (DIP) [PMID 18268335]; FYN (BIND/BioGRID) [PMID 10571082]; GOLGA8DP (IntAct) [PMID 25416956]; GOLGA8EP (BioGRID) [PMID 25416956]; GOLGA8F (IntAct/BioGRID) [PMID 25416956].
PDE4D interacts with GOLGA8G (IntAct) [PMID 25416956]; GRB2 (BIND/BioGRID) [PMID 10571082]; GSK3B (BioGRID) [PMID 20647544]; HDGFL2 (BioGRID) [PMID 22863883]; HNRNPL (BioGRID) [PMID 28611215]; HRAS (BioGRID) [PMID 30655611]; IFNAR2 (BioGRID) [PMID 24333668]; ITPKB (IntAct/BioGRID) [PMID 26496610]; ITSN1 (BioGRID) [PMID 22558309]; LRRC31 (BioGRID) [PMID 33005030]; LYN (BIND/BioGRID) [PMID 10571082]; MAGEA6 (IntAct/BioGRID) [PMID 25416956]; MAPK1 (BioGRID) [PMID 20196770]; MDM2 (BioGRID) [PMID 19372219]; MKRN2 (BioGRID) [PMID 32460013]; MMD (BioGRID) [PMID 33549845]; NXF1 (HPRD) [PMID 11134006]; OPTN (IntAct) [PMID 32814053]; OXSR1 (BioGRID) [PMID 33961781]; PAFAH1B1 (BioGRID) [PMID 21652625]; PCNA (IntAct) [PMID 26030842]; PDE4A (BioGRID) [PMID 33961781]; PDE4B (IntAct/BioGRID) [PMID 28514442, 33961781]; PDE4DIP (BioGRID) [PMID 11134006]; PDXDC1 (BioGRID) [PMID 33961781].
PDE4D interacts with PFKFB2 (IntAct/BioGRID) [PMID 26496610]; PGAM2 (BioGRID) [PMID 33961781]; PIAS4 (BioGRID) [PMID 20196770]; PIK3CG (BIND) [PMID 10571082]; PIK3R1 (BioGRID) [PMID 10571082]; PLK1 (BioGRID) [PMID 25659891]; PPP3CA (BioGRID) [PMID 20647544]; PPP3CB (BioGRID) [PMID 20647544]; PPP3R1 (BioGRID) [PMID 20647544]; PRKACA (IntAct/BioGRID/HPRD) [PMID 8663227, 9639573, 20196770, 20664520]; RACK1 (BIND/BioGRID/HPRD) [PMID 10329691, 11516626, 12193273, 19372219]; RXFP1 (IntAct) [PMID 20664520]; RYR1 (IntAct/DIP) [PMID 18268335]; SHANK2 (IntAct) [PMID 17244609]; SLC51A (BioGRID) [PMID 26496610]; SOX2 (BioGRID) [PMID 34732716]; SPTAN1 (BIND/BioGRID) [PMID 10571082]; SRC (BIND/BioGRID) [PMID 10571082]; TRAF1 (IntAct/BioGRID) [PMID 25416956]; TRIM23 (BioGRID) [PMID 21516116]; TRIM25 (BioGRID) [PMID 29117863]; VIRMA (BioGRID) [PMID 29507755]; ZBTB1 (BioGRID) [PMID 24657165]; ZDHHC17 (IntAct/BioGRID) [PMID 24705354].
PDE4D is in a complex with AKAP12 (CORUM) [PMID 16642035]; PRKACA (CORUM) [PMID 16642035].